Organism: Homo sapiens
Source: miEAA, miRWalk GO mature

microRNAs (8):
hsa-miR-324-3p, hsa-miR-335-5p, hsa-miR-124-3p, hsa-miR-10b-5p, hsa-miR-9-5p, hsa-miR-148b-3p, hsa-miR-339-5p, hsa-miR-128-3p

microRNA set: GO0061303 cornea development in camera type eye
